Organism: Mus musculus
Source: Gene Ontology annotations
Aspect: cellular component
Further genes annotated only to more specific terms: 14342
Evidence codes: IDA direct assay; ISS sequence or structural similarity; TAS traceable author statement

Genes annotated directly (7):
- Ces2c (carboxylesterase 2C): located in, IDA PMID:12859986
- Cyp39a1 (cytochrome P450, family 39, subfamily a, polypeptide 1): located in, TAS PMID:10748047
- Ahcyl2 (S-adenosylhomocysteine hydrolase-like 2): located in, IDA PMID:19220705
- Pecr (peroxisomal trans-2-enoyl-CoA reductase): located in, ISS PMID:10811639
- Ahcyl1 (S-adenosylhomocysteine hydrolase-like 1): located in, IDA PMID:19220705
- Cyp7b1 (cytochrome P450, family 7, subfamily b, polypeptide 1): located in, TAS PMID:10748047
- Cyp4a10 (cytochrome P450, family 4, subfamily a, polypeptide 10): located in, IDA PMID:8031839

Genes annotated directly: located in, ISS (9):
Rnf125, Clu, Sqle, Cyp7a1, Bnip2, Bnip1, Prkcsh, Glra1, Spata18

GO term: intracellular membrane-bounded organelle
Organized structure of distinctive morphology and function, bounded by a single or double lipid bilayer membrane and occurring within the cell. Includes the nucleus, mitochondria, plastids, vacuoles, and vesicles. Excludes the plasma membrane.
Identifier: GO:0043231
Synonyms: intracellular membrane-enclosed organelle
Parent terms: is a membrane-bounded organelle; is a intracellular organelle
Child terms with annotated genes: nucleus (9830); mitochondrion (1989); vacuole (755); endoplasmic reticulum (2084); endoplasmic reticulum-Golgi intermediate compartment (117); Golgi apparatus (1604); cis-Golgi network (66); platelet dense tubular network (5); microbody (158); intracellular vesicle (2330); migrasome (8); TMEM240-body (2); omegasome (9)
